Organism: Homo sapiens
Source: Harmonizome dataset Reactome Pathways 2014
Set type: pathway

Genes (28):
CSF2RB IL2RA PTPN6 IL3RA SOS1 IL5RA HRAS PIK3CD PIK3R2 JAK1 INPPL1 CSF2 PIK3R3 INPP5D GRB2 SHC1 IL5 PIK3CB GAB2 IL2 PIK3R1 IL2RB CSF2RA PIK3CA JAK2
IL2RG JAK3 IL3

Gene set: Interleukin receptor SHC signaling
Link: http://www.reactome.org/PathwayBrowser/#/R-HSA-912526
